# lipid biosynthetic process

Organism: Xenopus laevis
Source: Gene Ontology annotations
Aspect: biological process
Evidence codes: IEA electronic annotation

The chemical reactions and pathways resulting in the formation of lipids, compounds soluble in an organic solvent but not, or sparingly, in an aqueous solvent.

Genes annotated directly: acts upstream of or within, IEA (18):
agps.L, ch25h.L, ch25h.S, elovl2.L, elovl2.S, elovl4.S, elovl7.L, elovl7.S, far1.L, far1.S, faxdc2.L, fdft1.L, fdft1.S, msmo1.L, msmo1.S, sc5d.L, sc5d.S, selenoi.S

Further genes annotated to more specific terms (234):
ptdss1.S, degs1.S, pi4k2a.L, lipi.L, isyna1.L, ptgs2.S, cds2.L, dhcr7.L, pisd.L, impa2.L, mtmr4.S, pgs1.S, nsdhl.S, pld2.L, mogat1.L, sptssb.L, dpm2.S, rbp1.S, pi4k2b.S, hacd1.L, agpat1.L, hacd4.L, cers1.S, ptges2.L, mvd.L,
samd8.S, smpd4.L, pdss1.S, lipi.S, bpnt1.L, fdps.L, cers6.L, ugt8.S, nus1.S, pik3r1.S, aldh1a3.L, elovl5.S, gal3st4.5.L, uvrag.S, pgap4.L, ptgs2.L, acer1.L, pisdl.L, chpt1.L, st3gal8.S, vac14.L, hacd3.S, agpat1.S, hsd3b7.S, st3gal1.L,
pi4ka.S, dgat2.L, mogat2.2.L, impa1.S, sqle.L, cds1.L, nus1.L, mtmr4.L, pigg.S, pmvk.L, pigw.S, isyna1.S, gal3st4.2.L, prxl2b.L, dgat2l6.L, ptdss2.S, gba1.L, hmgcr.L, cers5.L, pgap2.L, ptdss2.L, pik3cb.L, dgat1.L, ggps1.S, pik3c2a.L,
gpat3.L, pik3c3.L, bpnt2.S, acer3.S, mtmr3.S, pigq.S, degs2.L, dhdds.L, dpm2.L, dgke.S, mogat2.L, elovl1.L, pigf.L, pcyt1a.L, cyp17a1.L, awat1.L, pigx.L, cept1.S, gal3st4.3.L, sptlc1.L, aldh1a2.L, XB1000829.S, pik3ca.S, pigq.L, cers1.L,
st3gal8.L, piga.L, pik3cb.S, acer2.S, mppe1.L, gal3st4.3.S, sdr42e2.L, hacd2.S, star.L, sqle.S, aasdhppt.S, rdh8.S, acer2.L, b3gnt5.L, star.S, pi4k2b.L, hsd3b1.L, pigs.L, gal3st1.S, rbp1.L, acer3.L, ptgs1.S, impa2.S, elovl5.L, pi4ka.L,
fads1.L, acsf3.S, gnpat.S, dpm1.S, awat1.S, cers5.S, pik3cg.S, insig2.L, ugt8.L, agpat2.S, fads1.S, uvrag.L, cers2.S, st8sia1.L, oxsm.S, b3gnt5.S, inpp1.L, hacd3.L, tm7sf2.L, pigo.L, tmem150a.L, hmgcr.S, aldh1a3.S, pign.S, pigk.S,
mcat.L, degs1.L, lias.S, pigb.S, cds2.S, fdps.S, pik3c2a.S, pdss1.L, pgap3.L, degs3.L, crls1.S, mvk.L, pdss2.S, lss.S, fasn.L, coq2.L, dgat2.S, pigu.L, hmgcs1.S, srd5a3.S, mcat.S, pigp.L, kdsr.L, pigf.S, nsdhl.L,
dhdds.S, pi4kb.L, pcyt2.L, pdss2.L, fads2.L, hsd3b7l.L, smpd1.L, pld1.L, ndufab1.S, st6galnac6.S, impa1.L, ndufaf6.L, pemt.L, pigc.L, idi1.S, dhcr7.S, pld1.S, cdipt.L, pigm.L, lbr.S, fa2h.L, cyp11a1.S, hsd17b12.L, pip4k2c.S, idi1.L,
acaca.S, st3gal2.L, hsd17b12.S, pcyt1b.S, olah.L, st3gal1.S, dgke.L, mboat7.L, cyp21a2.L, hsd3b7.L, elovl1.S, gpam.S, gal3st1.L, srd5a3.L, degs3.S, sdr42e1.L, st3gal2.S, cers3.S, pisd.S, gpam.L, pigl.L, mtmr3.L, cers3.L, mlycd.S, fa2h.S,
ggps1.L, dpm1.L, hacd1.S, pigc.S, gal3st4.5.S, hmgcs1.L, chpt1.S, fads2.S, bpnt2.L

Identifier: GO:0008610
Synonyms: lipid anabolism; lipid biosynthesis; lipid formation; lipid synthesis; lipogenesis
Parent terms: is a lipid metabolic process; is a biosynthetic process
Child terms with annotated genes: fatty acid biosynthetic process (37); steroid biosynthetic process (29); isoprenoid biosynthetic process (27); ether lipid biosynthetic process (3); phospholipid biosynthetic process (105); glycolipid biosynthetic process (45); sphingolipid biosynthetic process (36); glycerolipid biosynthetic process (94); neutral lipid biosynthetic process (10); fatty acid derivative biosynthetic process (8)
